# anergy

Organism: Homo sapiens
Source: Harmonizome dataset GeneRIF Biological Term Annotations
Set type: biological term
Association: gene-biological term associations from literature-supported statements describing functions of genes
Measurement: association by literature curation

Genes (23):
ARF1, BRAF, CBLB, CD274, CSF3, CTLA4, FASLG, FYN, IL13, IL15, IL2, IL7, NFATC2, NFKB1, NFKBIA, PDCD1, PLD1, PRDM1, SIGLEC1, SMAD1, SOCS3, TERF2IP, TNFSF10
